# NDUFA2

Organism: Homo sapiens
Source: Harmonizome dataset Pathway Commons Protein-Protein Interactions
Set type: interacting protein
Association: protein-protein associations from low-throughput or high-throughput protein-protein interaction data
Measurement: association by data aggregation

NADH dehydrogenase (ubiquinone) 1 alpha subcomplex, 2, 8kDa. The encoded protein is a subunit of the hydrophobic protein fraction of the NADH:ubiquinone oxidoreductase (complex 1), the first enzyme complex in the electron transport chain located in the inner mitochondrial membrane, and may be involved in regulating complex I activity or its assembly via assistance in redox processes. Mutations in this gene are associated with Leigh syndrome, an early-onset progressive neurodegenerative disorder. Alternative splicing results in multiple transcript variants.[provided by RefSeq, May 2010] (NCBI Entrez Gene Database, 4695)

Genes (808):
AARS1 ABCB10 ABCC2 ABCE1 ABCF1 ACAA1 ACACA ACAD9 ACAT1 ACLY ACO2 ACOT13 ACP1 ACSM3 ACTBL2 ACTC1 ACTN4 ACTR2 ACTR3 ADAMTSL4 AFDN AHNAK AIMP2 AK2 AKR1C1
AKR7A2 ALDH18A1 ALDH1B1 ALDOA ALYREF ANKHD1 ANKRD17 ANP32B ANXA1 ANXA2 AP2A1 AP2A2 AP2B1 AP2M1 AP2S1 APOBEC3C APOE APP APRT ARCN1 ARF5 ARF6 ARHGEF1 ARL2 ARPC3
ARPC4 ATAD3A ATP5F1A ATP5F1B ATP5F1C ATP5ME ATP6V1B2 ATXN2L BAG2 BAG6 BLVRB BMP2K BOLA2 BROX BUB3 BYSL BZW2 C1QBP CACYBP CAD CAND1 CAP1 CAPN1 CAPNS1 CAPRIN1
CAPZA1 CAPZB CBL CBX3 CCAR1 CCT2 CCT3 CCT4 CCT5 CCT6A CCT7 CCT8 CD2AP CDK1 CDV3 CELF2 CFL1 CHCHD3 CHD4 CHMP2A CHMP4B CIRBP CKAP5 CLIC1 CLIC2
CLIC5 CLNS1A CLTA CLTB CLTC CNBP CNN2 CNOT1 COASY COMT COPA COPB1 COPE CORO1B CORO1C COXFA4 CPNE1 CPSF6 CPSF7 CPT1A CRKL CSE1L CSNK1A1 CSNK2A1 CSNK2B
CTSD CTSH CYCS DAB2 DARS1 DAZAP1 DBN1 DDOST DDX1 DDX17 DDX18 DDX21 DDX39B DDX3X DDX42 DDX47 DDX5 DDX6 DECR1 DHX15 DHX16 DHX30 DIAPH1 DIMT1 DLD
DNAJB1 DNAJC7 DNM2 DNMT1 DRG1 DYNC1H1 EBNA1BP2 ECI2 ECPAS EDC4 EEF1B2 EEF1D EEF2 EFTUD2 EIF2S1 EIF2S3 EIF3A EIF3B EIF3C EIF3D EIF3E EIF3F EIF3I EIF3K EIF3L
EIF4A1 EIF4A3 EIF4E EIF4G1 EIF4G2 EIF4H EIF5 EIF5B ELAVL1 EMD EMG1 ENO1 EPB41 EPN1 EPRS1 EPS15 EPS15L1 ERLIN1 ERLIN2 ESD ESYT1 ESYT2 ETF1 FARSB FASN
FAU FBL FDFT1 FEN1 FERMT3 FKBP4 FLNA FLNB FLNC FLOT1 FLOT2 FN1 FSCN1 FUBP1 FUBP3 FUS G3BP1 G6PD GALE GALK1 GANAB GAPDH GAR1 GART GATAD2B
GCN1 GDI2 GLRX3 GLUD1 GMPS GNAI3 GNB1L GOLGA7 GP1BB GRB2 GSTK1 GSTO1 GSTP1 GTF2B GTPBP4 H1-10 H1-4 H1-5 H2AC1 H2AZ2 H2BC11 H2BC12L H2BC13 H3-4 H4C6
HADHA HBA2 HBE1 HBG1 HBG2 HBZ HDAC1 HEATR1 HIP1 HIP1R HK2 HMGA1 HMGB1 HMGB2 HNRNPA0 HNRNPA1 HNRNPA2B1 HNRNPA3 HNRNPAB HNRNPC HNRNPD HNRNPDL HNRNPF HNRNPH1 HNRNPH2
HNRNPH3 HNRNPK HNRNPL HNRNPM HNRNPR HNRNPU HP1BP3 HSD17B10 HSP90AA1 HSP90AB1 HSPA1B HSPA5 HSPA8 HSPA9 HSPB1 HSPD1 HSPE1 HSPG2 IARS1 IDI1 IGF2BP1 IGF2BP2 IGF2BP3 IGF2R IGHG1
ILF2 ILF3 ILK IMMT IMPDH2 INPPL1 IPO4 IPO5 IPO7 IQGAP1 IST1 ITGA4 ITGA5 ITGAV ITGB1 ITSN2 KANK2 KARS1 KHSRP KIDINS220 KIF2C KPNA2 KPNB1 KRT1 KRT10
KRT16 KRT18 KRT19 KRT2 KRT31 KRT5 KRT6A KRT8 KRT9 LAMTOR3 LARP1 LARS1 LASP1 LCP1 LDHA LDHB LGALS1 LMNA LMNB1 LONP1 LRBA LRPPRC LRRC59 LSM12 LSM3
LYPLA1 LYPLA2 MACF1 MACROD1 MACROH2A1 MAP4 MAPK1 MAPRE1 MARS1 MATR3 MAX MBNL1 MCM2 MCM3 MCM4 MCM5 MCM6 MCM7 MDH2 MDN1 MEMO1 MIF MPP1 MRPL13 MRPL19
MRPL43 MRPL58 MRPS23 MRPS28 MRPS34 MRPS6 MRRF MRTO4 MSN MTHFD1 MTREX MYBBP1A MYC MYH10 MYH9 MYL12B MYL4 MYL6 MYO18A NAA15 NAA38 NABP2 NACA NAPA NAPG
NARS1 NAT10 NCBP1 NDUFA10 NDUFA11 NDUFA12 NDUFA13 NDUFA5 NDUFA6 NDUFA7 NDUFA8 NDUFA9 NDUFB10 NDUFB11 NDUFB3 NDUFB5 NDUFB7 NDUFB8 NDUFB9 NDUFC2 NDUFS1 NDUFS2 NDUFS3 NDUFS4 NDUFS5
NDUFS6 NDUFS7 NDUFS8 NDUFV1 NDUFV2 NDUFV3 NECAP2 NHP2 NONO NOP56 NOP58 NPM1 NQO1 NSUN2 NT5E NTPCR NUCLEOLIN NUDC NUDT21 NUP155 NUP188 NUP205 NUP210 NUP214 NUP93
OLA1 PA2G4 PABPC1 PABPC4 PAFAH1B2 PAFAH1B3 PAICS PARP1 PCBP1 PCBP2 PCLAF PCM1 PCMT1 PCNA PDAP1 PDCD10 PDCD5 PDCD6 PDCD6IP PDHA1 PDHB PDIA6 PDLIM5 PELP1 PES1
PFDN2 PFKL PFKP PFN1 PGAM5 PGK1 PHB1 PHB2 PHF5A PHGDH PI4KA PICALM PIK3R2 PIN1 PIN4 PKM PLEC PMVK PNP POLR1C POLR2C PPA1 PPIA PPID PPIH
PPIL1 PPP1CA PPP1CB PPP1CC PPP2CA PPP2R1A PPT1 PRDX1 PRDX2 PRDX3 PRDX6 PRKCB PRKDC PRMT1 PRMT5 PRPF19 PRPF3 PRPF4 PRPF8 PRPS2 PRRC2C PSMA1 PSMA2 PSMA4 PSMA5
PSMA6 PSMA7 PSMB1 PSMB2 PSMB3 PSMB5 PSMC5 PSMC6 PSMD11 PSMD12 PSMD13 PSMD2 PSMD3 PSMD9 PSME3 PSMG1 PSMG2 PTBP1 PTGES3 PTPN11 PTPN23 PUF60 PUM1 PYCR1 QARS
QKI RAB10 RAB11B RAB35 RAB5C RAB7A RAC1 RAC2 RACK1 RAE1 RALY RAN RANBP1 RAP1B RAP2B RARS1 RAVER1 RBBP4 RBM12 RBM14 RBM27 RBM3 RBM4 RBMX RCC1
RCC2 RFC4 RFX5 RNH1 RPA1 RPA2 RPL10 RPL10A RPL11 RPL12 RPL13 RPL13A RPL14 RPL15 RPL17 RPL18 RPL18A RPL19 RPL21 RPL22 RPL23 RPL23A RPL24 RPL26 RPL27A
RPL28 RPL29 RPL3 RPL30 RPL31 RPL32 RPL35 RPL36 RPL38 RPL4 RPL5 RPL6 RPL7 RPL7A RPL8 RPLP0 RPLP2 RPN1 RPS10 RPS11 RPS13 RPS14 RPS15 RPS15A RPS16
RPS18 RPS19 RPS2 RPS20 RPS21 RPS23 RPS24 RPS25 RPS26 RPS27 RPS28 RPS3 RPS3A RPS4X RPS5 RPS6 RPS7 RPS9 RPSA RSL1D1 RSU1 RTCB RTRAF RUVBL2 S100A7
S100A8 SAR1A SAR1B SARS1 SART3 SBDS SCAP SCRIB SDCBP SDHA SDHB SEC22B SEC23B SEC24C SEC31A SEC61B SEPTIN2 SEPTIN7 SEPTIN9 SET SF1 SF3A3 SF3B1 SF3B3 SFPQ
SIPA1 SLC25A1 SLC25A5 SLC2A1 SLC3A2 SLIRP SMAP2 SMARCA4 SMARCA5 SMCHD1 SNAP23 SND1 SNRNP200 SNRNP70 SNRPA SNRPB SNRPC SNRPD1 SNRPD2 SNRPD3 SNRPE SNRPF SNU13 SNX3 SPR
SPTBN1 SRI SRM SRP14 SRP9 SRSF1 SRSF3 SRSF6 SRSF9 SSB SSBP1 SSRP1 ST13 STAT5B STIP1 STMN1 STOM STON2 STX4 STXBP3 SUB1 SUGP1 SUPT5H SYK SYNCRIP
TAF1 TAGLN2 TARDBP TARS1 TBC1D15 TBL2 TCERG1 TCP1 TFAM TFRC TGM2 TIAL1 TIMM44 TK1 TKT TLN1 TMPO TNPO1 TOMM34 TOP1 TOP2A TPM3 TPR TRAP1 TTC9C
TTLL12 TUBB TUBB4B TUBB6 TUFM TXN TYMS U2AF1 U2AF2 UBAP2L UBC UBE2I UBE2L3 UBE2M UBE2N UBE2NL UBE4B UBL4A UBL5 UBR4 UCK2 UPF1 UQCRQ USP15 USP39
UTP18 VAMP8 VAPA VARS1 VASP VCAM1 VCL VCP VDAC1 VDAC2 VIM VPS26A VPS28 VPS35 VTA1 WDR36 XPO1 XPO5 XRCC5 XRCC6 YARS1 YBX1 YES1 YTHDF2 YWHAB
YWHAE YWHAG YWHAH YWHAQ YWHAZ ZC3H11A ZW10 ZYX

Link: http://www.ncbi.nlm.nih.gov/gene/4695
